DNA: repair
Caenorhabditis elegans, WormCat

Genes (67):
agt-1, agt-2, apn-1, atl-1, atm-1, brc-1, brc-2, cep-1, chk-2, cku-70, cku-80, csb-1, ctf-18, ddb-1, ercc-1, exo-1, F14F9.5, F21D5.5, fan-1, fcd-2, gen-1, helq-1, him-14, him-17, hpr-17,
hpr-9, hsr-9, hus-1, mlh-1, mre-11, mrt-2, msh-2, msh-5, msh-6, mus-101, mus-81, ndub-6, nth-1, pis-1, pms-2, polh-1, polq-1, rad-23, rad-50, rad-51, rad-54.B, rad-54.L, rad-54.L2, rcq-5, rec-1,
rev-1, rfs-1, rip-1, rmh-1, rmh-2, tdpt-1, tipn-1, uvs-1, wrn-1, xnp-1, xpa-1, xpb-1, xpc-1, xpf-1, xpg-1, Y54E2A.4, ztf-8
